Organism: Homo sapiens
Source: miEAA, miRWalk GO mature

microRNAs (7):
- hsa-let-7d
- hsa-miR-10b-5p
- hsa-miR-124-3p
- hsa-miR-155-5p
- hsa-miR-26b-5p
- hsa-miR-335-5p
- hsa-miR-504-5p

microRNA set: GO0048148 behavioral response to cocaine
